Organism: Homo sapiens
Source: ChEA3, Enrichr query co-occurrence library
Content: the 300 genes that most often appear with the factor in gene lists submitted for enrichment analysis

Co-occurring genes (299):
CXCL10, EGR1, AURKB, CADPS2, FGFR1, PXDN, FZD9, CRISPLD1, PLPPR3, FMO4, ARHGAP42, CPAMD8, FOS, ABCB1, HOOK1, NPTX2, POPDC1, LGALS12, VCAN, DLEC1, ZNF135, PTP4A3, NCOA3, TOX, MEST,
BEX1, LRIG1, SELENOP, CPA4, MLF2, CXXC1, CNTN1, PTGIS, NBEA, PTPRZ1, NELL2, PTGS2, CHD6, ZNF43, PEG10, NMNAT2, LEF1, PLK2, CCND2, KIT, PDE8B, CXCL12, AKAP12, VSIG2, CELSR1,
ALDH1A1, COLEC11, CD36, CDH2, MME, NFIB, HOOK2, PMEL, LGALS3BP, NRXN3, COL14A1, TFPI, EGR3, LGALSL, DDR2, FOSB, PREX2, CHEK2, CLGN, FLRT2, SHISA2, IGFBP2, ARNT2, RIC3, NRCAM,
NTRK2, SATB1, NREP, CACNA1A, PTN, NRXN1, SYNE2, SEMA6D, BHLHE40, ADAMTS1, METAP2, CCN2, PDK4, EFEMP1, KCNMA1, BMP2, CPXM1, ZNF711, PTPRN2, KLF4, CADM1, ARHGAP20, DACT1, ADCY1, ENPP2,
FLRT3, ANXA3, SORBS2, CLSTN2, DMD, SORBS1, NCALD, SGK3, ATF3, MPPED2, DPP6, KLHL13, CHRDL1, CKB, ZNF300, KIF5C, KCNMB3, PKN1, RNF150, SOCS2, NEDD4L, PROM1, ZBTB16, DNER, DCLK1,
PTX3, RUNX1T1, SFRP1, PGF, PIEZO2, CYP21A2, KCNT2, CREB5, LIPG, PRUNE2, ZNF493, SERPINB8, PPP1R9A, GABRB3, RORA, PCDHB16, EGR2, BCL11A, CXCR4, CDH19, PLXDC2, FREM2, AK5, AASS, LPL,
DTNA, AKR1C3, IFI44L, MEIS2, PCDH7, CXCL1, TMEM47, ETV1, BTF3P11, SULF1, ADGRL2, AUTS2, GPM6B, ABTB3, ID4, GHR, ZNF415, ADHFE1, MYEF2, PTPRD, TINAGL1, PDGFRA, PPARG, TMTC1, PDGFD,
PLOD2, NOVA1, PLTP, FRAS1, COL4A5, ANK3, LUM, DUSP6, MMP1, ESRRG, KIF1A, FAT4, MLF1, TXNIP, LPAR1, SYT1, ANGPT1, SLC22A5, COL5A2, LHFPL3, RARRES2, RIMS2, RIPOR2, SULF2, DPP4,
SLC2A3, LRCH4, KRT19, CADPS, ENPP5, MDK, CACHD1, TOX3, CCL2, SALL2, SLC7A8, LAMA1, ST6GAL2, CD74, MAP1B, CTTNBP2, C1S, RGMA, CES1, OSER1, PDE4D, MATN2, CLDN1, IGFBP5, RELN,
TGFBR3, ZNF667, ALDH1A3, SERPINE2, ANK2, GPRC5B, DPY19L2, SLC16A9, SMIM29, FHOD3, ZNF608, ID1, EPHA7, NR4A3, GNAI1, JAM3, RSAD2, APOD, HHAT, LAMB3, RGS2, BAZ2B, TRANK1, STAC, TSPAN7,
ENTREP1, NR4A1, IQGAP2, EYA1, PBX1, KIF26B, TSHZ2, PDE5A, MAGI2, ACACB, TFPI2, TOP2A, SLFN13, LIFR, FMN2, BMP7, IFI44, MOCOS, MMRN1, TACC2, MEIS1, PROS1, SLC25A27, DSC3, SLC14A1,
PRKG1, PIP5K1B, CXCL8, SLC40A1, CFH, TNC, SLIT2, NAV2, SYTL2, SV2B, MAOB, GABRE, TIMP3, SCIN, CHRM3, REC8, JAM2, ARHGAP28, TMEM178A, DUSP12, APCDD1, ZNF521, MAL2, CCN1

Transcription factor: ZNF334 (zinc finger protein 334)
